Disease: autosomal recessive limb-girdle muscular dystrophy type 29
Species: Homo sapiens
Database: Rat Genome Database disease ontology annotations
Description: An autosomal recessive limb-girdle muscular dystrophy characterized by onset of muscle weakness predominantly affecting the proximal lower limbs, although upper limb involvement also occurs that has material basis in homozygous or compound heterozygous mutation in the SNUPN gene on chromosome 15q24.
Identifier: DOID:0061134
Synonyms: LGMDR29; SNUPN DEFICIENCY MUSCULAR DYSTROPHY
Parent terms: is a autosomal recessive limb-girdle muscular dystrophy
Evidence codes: IAGP association of genotype and phenotype

Genes annotated directly (1):
- SNUPN (snurportin 1): IAGP from OMIM; IAGP from ClinVar PMID:25741868
